# ZNF217 (zinc finger protein 217)

Organism: Homo sapiens
Source: ChIP-Atlas target genes
Method: ChIP-seq peaks within 1 kb of the transcription start site, averaged over public experiments; at most 1,000 genes are listed

Genes ranked by mean peak score (1000):
TIMM9, KIAA0586, TIMM22, RAD51AP1, FERRY3, PDE12, ARL1, SFSWAP, BRPF1, CMSS1, GTF2H4, NUCKS1, SMARCD2, HARBI1, ATG13, FBXO8, CEP44, GSPT1, VCPIP1, C8orf44-SGK3, ALG5, RBBP8NL, EXOSC8, ARMC8, PSMC3,
CALCOCO1, CCDC124, GARS1, TSNAXIP1, RANBP10, RTEL1, SNRNP35, SETD1A, NHLRC2, DCLRE1A, BANP, BOD1, FEM1A, BTRC, NUDCD1, NR1H3, ACP2, AP2S1, PRCC, PHB1, WDPCP, MDH1, PAFAH2, DSTYK, CLPB,
SMARCE1, SMARCAL1, VIPAS39, AHSA1, PEMT, GPR137, ZNF444, ST3GAL2, GRHL2, DDX23, STX16, LARS1, ZFYVE1, FCSK, ZNF133, IFRD2, ARFGEF2, PPP1R37, VPS50, MRPL24, HEPACAM2, DERL1, SCNM1, LYSMD1, UNK,
NUFIP2, CRTC2, CLEC16A, PPP1R12B, FBXL19, UCKL1, FBXW11, CCDC174, WBP2, CCDC146, PSMC5, FTSJ3, CHMP4B, PNKD, HIKESHI, TMTC3, CEP290, UQCC4, MMACHC, CCDC163, CDK5RAP2, SYMPK, NPAS4, AAMP, TFPT,
PRPF31, RPGRIP1L, FTO, RAB29, PSMB5, HNRNPA2B1, CBX3, SMG8, CNPY2, TMEM59, CALR3, C19orf44, SMPD3, FOXA3, INTS9, HMBOX1, TOR1AIP1, QTRT2, CCDC191, UBE3B, NTAN1, SLX4IP, TMEM258, FEN1, ZNF850,
SLC25A19, TMEM43, CHCHD4, INVS, ERP44, COPS7B, NME1-NME2, NME1, TMEM115, SLC35B1, DDX49, COPE, ZNF225, KPTN, ZNF343, ZMAT5, UQCR10, TBX6, RPIA, PRR14, VPS35L, ZNF337, ZNF565, ZNF146, SNX16,
NDUFS3, KBTBD4, SIRT2, NFKBIB, NPRL2, CYB561D2, RBL1, METTL3, CPEB4, MRPS23, TRMT1L, SWT1, UBR2, TMEM160, AP2M1, NCOA3, ZSCAN22, ILF3, TELO2, CSTF2T, POLR1B, ARPP19, ELOC, PSMD6, PHF12,
XPO6, SNX17, EIF2B4, ING4, RALBP1, SERPINI1, PDCD10, HIPK1, BUB3, LTA4H, ZNF408, ARHGAP1, CHCHD6, INO80B, SUFU, ACTR1A, AHCYL2, CTDP1, DYNC2I2, IFTAP, SNX27, SLC4A2, CDK5, RBBP5, RAB30,
ATG4C, CSTF1, AURKA, PFDN4, ISY1-RAB43, ISY1, NR3C1, CEP97, LCORL, PRKCI, TMEM245, MAMSTR, TMEM208, FBXL9P, NUP153, FTL, CA11, SH3BP5L, ZNF189, MRPL50, CCDC90B, TTC13, USP35, KCTD21, PDE6D,
TNFAIP1, IFT20, BOLA1, SLX1B, SLX1A, BOLA2B, BOLA2, AURKAIP1, UBQLN4, LAMTOR2, FAM185A, SYNGR4, CCDC150, RIC8B, TMED10, DCLRE1B, CENPI, AP4B1, KBTBD6, SCYL3, RPS7, WWOX, RAB7A, SH2D6, FIS1,
CDK8, CWC22, SLC39A10, IFRD1, SPATA2, RRP15, MED23, RPS6KB2, AP5S1, SEL1L, EIF2D, CSDE1, PREPL, CAMKMT, CCDC28A, TACO1, EIF1AD, BANF1, TM9SF4, FAM168A, IFT74, GATB, PRRG2, NOSIP, KAT7,
ACP6, CIAO2A, PLAA, HBP1, ING3, C1orf174, IQSEC3, HACD2, SLMAP, DPAGT1, BUB1B, PGM2L1, PGBD4, PANK3, EMC7, NCDN, KIAA0319L, CEP128, ZNF112, BOLA2-SMG1P6, TRIP4, FASTKD1, THTPA, PPRC1, ZSCAN5A,
ZNF277, TSC2, NTHL1, DOCK4, AHCTF1, TUBD1, RPS6KB1, SLC35B4, OSCAR, NDUFA3, SOX6, HDAC8, SIRT4, KBTBD7, UFD1, CDC45, ZNF165, CLN3, USP32, RNF121, LOC100133315, NOP16, HIGD2A, TMEM101, ZCWPW1,
MEPCE, ZNF56P, RETSAT, NEDD8-MDP1, NEDD8, GMPR2, STARD10, TTC31, CALM2, SSR3, RANGAP1, NELFA, SEPTIN2, HDLBP, AHCY, USP31, COX16, GGNBP2, XKR7, PHF23, CAND1, TMEM94, TOGARAM1, KLHL28, LMAN2,
ITPR1, DCAKD, DYNC1I2, ORMDL3, ZNF614, ZNF420, PA2G4, SLC35A1, CTU1, NMT1, TCEA2, PRKCSH, ODAD3, ZNF749, WDR46, PFDN6, BCAS3, ENOX2, PTCD3, POLR1A, ZNF169, RPS14, ZNF2, RALGAPA2, POLK,
CERT1, PSMB4, C11orf58, SUPT7L, SLC4A1AP, MAD2L1BP, STRBP, SLC25A53, CXXC1, MRPL44, NDUFS2, ABCF2, RPL18A, MTBP, MRPL13, NUP107, COX7C, CAPN15, FBXO46, ZNF419, ADO, PRMT6, HSPA13, GOLGA3, GID4,
ATPAF2, NR6A1, NFKBIL1, ATP6V1G2, CCDC59, MIR3667HG, YWHAG, TOR1A, CIC, CCP110, MGRN1, BAD, NUP205, UBE2V1, PSMC4, SHPK, FBXO48, CTNS, APLF, USP48, PPM1D, H4C12, TRAPPC3, DFFA, IPO13,
SCAF1, NUTF2, FBXO38, ZNF26, LEMD2, GTPBP2, THRAP3, RAB3C, TXNDC9, EIF5B, VEZT, FGD6, PSMD4, ZNF200, FAM227B, DTWD1, SSBP1, DARS2, CENPL, SLC39A9, ERH, THAP11, DESI2, PPP6C, UBE2L3,
RIDA, POP1, NDUFB3, HYCC2, C12orf43, ZNF140, TMEM127, CIAO1, CPPED1, H4C3, SNAPC3, RPS3, TRUB2, COQ4, ZNF235, TRAK2, STRADB, HSPH1, EMSY, CENPT, STAU1, ZNF286A, SLC45A4, INO80C, CD2BP2,
ADAT1, FNTB, ZNF181, BCORL1, HDAC4, RPS27A, CLHC1, ZNF688, MRPL48, WDTC1, MITF, SUCO, BCAS2, ZNF268, ZFYVE19, DNAJC17, SUCLG1, GDAP1, NOP53, BRMS1L, AFG1L, C1orf159, PRPSAP1, STRIP1, ALDH3B2,
BORCS7, MTRNR2L8, USPL1, HMGB1, SLC39A7, RXRB, SERP1, RTTN, EIF2A, DNAAF3, TEX14, RFX1, RAD51C, EIF1B, KBTBD8, UBL7, PFKM, RPL32, ITGB3BP, EFCAB7, SH2B1, MAX, AKIRIN2, ZNF484, RAB1B,
EXO1, SLC33A1, KRR1, THOC3, SMIM13, CCDC142, DAXX, ZNF230, GREB1, POLR2J3, PEAK1, HMG20A, ZNF226, MICOS13, HSD11B1L, MEMO1, ALG10B, ZNHIT1, PLOD3, C8orf76, DNAJB12, DPM3, SESN1, ZNF585A, TMEM109,
ZNF155, MTRNR2L2, ZNF383, CEP162, SPC25, TPR, ODR4, SMG7, TOP3A, SMCR8, DNAJA3, TBC1D23, ABCC5, RAD51B, THOC6, HCFC1R1, ZNF774, SEC11C, UQCRH, TRIM37, LRRC41, NUDCD3, POLR3F, NUF2, DZANK1,
CEP350, ZDHHC6, VTI1A, SLC29A2, ZNF227, SENP1, ZNF45, TSACC, CCT3, PPP6R1, GTF2A1, FRA10AC1, NRL, DCAF11, TBC1D31, PABPC1, AP3S2, SLC51B, ZNF180, STX4, CBLL1, NUMA1, LRTOMT, PNPLA6, ZC3H11A,
NAPEPLD, PHF13, DCP1A, KANSL3, PUS10, PEX13, SEC22B, GSK3A, NUDT13, TUT1, GPBP1L1, COPS4, ZKSCAN5, TRAPPC9, SKIC2, RACGAP1, NELFE, TIAL1, ZFC3H1, THAP2, HEXIM2, IMP4, VMA22, SLC24A1, INTS14,
TRAF7, PCLO, OPA1, EXD2, MRPS22, MPI, TNPO3, TRMO, LUC7L, ZNF576, IRGQ, ZNF223, RPS26, TBL3, AP1G1, CEP57L1, SLC44A1, COMMD9, TSNAX, ZNF829, ZNF568, ZBTB45, ZNF25, FAM53C, CDC25C,
ATL3, DRG2, JOSD2, RPP40, MARS1, ARHGAP9, ZNF691, STAT6, SF3A3, SETMAR, H4C8, MRPL19, ZNF335, VPS52, RPS18, MED15, ALDH18A1, RBM28, BCAS1, REXO4, EXOC4, RDH14, PEF1, PSMD10, ATG4A,
TET3, TMEM69, SLC38A9, ZNF331, RABAC1, NAGPA, CRADD, INTS12, GSTCD, VPS41, ZNF284, SAP30BP, RECQL5, NDUFS7, RPS20, RNFT1, DDX47, SEPTIN7, FAM228B, TCP11L1, SUGP1, MAU2, ZNF527, ZNFX1, ZNF451,
RC3H2, RABL3, GTF2E1, BBS9, EIF3C, ZNF221, H2BC4, VPS45, SNX5, MGME1, PRORP, PPP2R3C, PPP1R7, PASK, DEDD, CHCHD5, ZNF609, H4C11, ZNF785, GPANK1, CSNK2B, NDUFB5, MRPL47, SLC27A4, METTL26,
ATP5MC1, METTL17, MRPS31, EIF3E, IFT70A, ZUP1, TERF2, ZSWIM9, LIG1, CARD8, ZNF184, EIF3CL, HSCB, CHEK2, TSSC4, UTP3, ZNF224, C2orf42, OXNAD1, NUDT3, DPH3, C7orf25, C19orf53, ZNF219, TMEM102,
RPL12, LRSAM1, TTC33, UTP11, SF3B5, GPKOW, SMG5, TRMT1, JARID2, COMMD2, INTS2, PANK4, RBSN, IPO4, GTF3C3, ZNF628, LYRM1, NKIRAS1, RAB6A, ESPL1, SF3B6, PDE4DIP, MEA1, KLHDC3, PHLPP1,
SCAMP3, FTSJ1, STK25, SPNS1, MTR, EIF2S2, PEX3, ADAT2, USP30, RBBP9, EDEM2, UBE4A, MED25, ZNF862, LSM5, UBE2Q1, MED11, ZNF354B, VAPA, LOC100289561, PPP2R5B, DYNC2LI1, RTF2, HSP90B1, GTF2H2C,
ARMC5, BET1, ATP5MF-PTCD1, ATP5MF, DPY19L4, SNRPB2, RNF43, YIPF2, TIMM29, NGDN, RPL15, MAF1, H4C15, H4C14, TBC1D8B, NUDT5, CDC123, ZNF384, WNK1, UBXN4, PKP4, FAM222A, HTR5A, RAB17, FUT1,
KYAT1, C2, CASC3, ZNF417, RAB1A, TRDMT1, MTIF2, HACE1, CCDC77, TUFM, NOL8, CENPP, VAMP7, H2AC6, CFDP1, RPL27, GTF2H2C_2, TIPARP, METTL8, DCAF17, TRIB1, THAP1, FDPS, APPBP2, PLS1,
RPL23A, MRPL42, AP2A2, RPL7, RDH10, SULT1A4, SULT1A3, STX18, DNAJC28, ZCCHC7, GRWD1, APH1A, ADRM1, PIGU, CCAR2, ZCCHC8, TXNL4B, DHX38, BMS1, AMN1, COQ7, BLOC1S5, PLEKHM3, FBXO9, SDCCAG8,
CEP170, VPS13B, EXOSC4, KLHL20, MACC1, RAB5C, SMUG1, DHX40, DHX33, MED27, MARCHF5, KAT5, CPEB3, AAAS, NUP214, MRPL45, ZFYVE28, CFAP99, GTF2H2, DMAC2, ZNF260, NEURL2, METTL2A, CTSA, SNRPE,
WDR59, ZNF606, ZNF529, TMEM242, ANXA4, CLDND1, ZNF76, HEXA, RAD18, PPIP5K2, GIN1, SKP2, MRPL3, MRPL21, LMBRD2, IGHMBP2, ZMPSTE24, SPDYE14, SPDYE10, MRPL39, EXOC6B, ETFDH, C4orf46, IFT70B, TFAP2C,
HEMK1, DFFB, CEP104, PROSER3, DUS2, DDX28, ZNF566, TARBP2, NUP54, TPRKB, PCBP2, KATNB1, BROX, AIDA, VTA1, NMBR, ABL1, TMEM131, ARNT, PPWD1, POLR3B, CENPK, SLC19A3, TTLL11, ADCK1,
HSPBP1, ZNF461, WDR36, IQGAP3, SZRD1, GTF3C5, PIH1D2, NKAPD1, HIRIP3, PPP1R13L, POLR1G, ZC3HC1, SUMF1, ZNF570, ZNF569, TSLIG2, WDR87, SIPA1L3, MRPS15, ZNF446, USP15, VTI1B, PRPF4, CDC26, U2SURP,
LDAH, MATCAP2, VKORC1, RPL37, SRRM2, GABPA, B3GALNT2, ATP5PF, EBAG9, MARCHF4, UBAC1, RNF139, ATP13A1, MAN2C1, ZCWPW2, AZI2, TMEM217, TBC1D22B, SPHK2, RPL18, PCM1, TRIAP1, CIB3, SYT7, ERP27
